Organism: Homo sapiens
Source: miEAA, NPInter mature

microRNAs (1):
- hsa-miR-491-3p

microRNA set: CTD-2378E21.1
